Organism: Caenorhabditis elegans
Source: WormEnrichr library Phenotypes WormBase 2018
Set type: genes associated with a phenotype

Genes (37):
atat-2, bar-1, cfz-2, cwn-2, gei-1, hum-7, kal-1, lin-5, madd-2, mec-12, mec-15, mec-7, mig-2, mnm-6, pha-2, ppm-1.A, pst-1, ptp-3, rack-1, rax-4, rhgf-1, rpm-1, sax-3, syd-1, syd-2,
syd-9, unc-10, unc-104, unc-116, unc-2, unc-34, unc-40, unc-44, unc-5, unc-6, unc-73, ZC262.7

Gene list: axon branching variant WBPhenotype:0000633
